PAX5 (paired box 5)
Homo sapiens, ChEA3 tissue library, breast

Content: genes co-expressed with the factor in samples of this tissue

Co-expressed genes (300):
CD22, FCRLA, CD79A, CR2, FCMR, CD19, CORO1A, MS4A1, CLEC17A, SASH3, FCRL1, AKNA, MYO1G, LILRB1, RASGRP2, TRAJ27, NCKAP1L, JAK3, CD37, TMC8, IL16, LAT2, WDFY4, TLR9, SNX20,
NAPSB, CCR7, PTPN7, DOK3, LIMD2, FAM78A, PTPN6, TLR10, CARD11, POU2F2, IL2RB, ITGAL, TRAJ54, CTB-133G6.1, IGHD, ARHGAP45, CD48, CD27, CARMIL2, PIK3CD, DOCK8, TRAJ44, IGHV1-69-2, HVCN1, TNFRSF13B,
IRF8, TCF7, RASAL3, TRAF3IP3, PTPRCAP, NPHS1, CIITA, TRAF1, CD6, STAP1, NIBAN3, TNFRSF13C, ADAM28, CYTH4, CD79B, TRAJ49, BLK, IKZF3, PIK3AP1, HLA-DQB1, CCDC88B, NCF1, FCER2, HLA-DOB, TCL1A,
PARVG, IPCEF1, LINGO3, IGKJ2, RIPOR2, SCML4, IKZF1, APOBEC3G, TRAJ30, TBC1D10C, LYL1, TRAJ45, FCRL2, MCOLN2, DOCK2, SIRPG, HLA-DOA, GRAPL, CD53, GCSAM, MAP4K1, CTD-2207O23.3, TRAJ36, ARHGAP30, FMNL1,
NLRC3, SNX29P2, KLHL6, TRAJ50, SP140, RP11-1057N3.2, TBC1D27P, CCL22, TRAJ52, GRAP, P2RY8, ORAI2, CD72, TRAJ58, FCRL4, PTPRC, GVINP1, CLEC2D, KCNAB2, PRKCB, SSTR3, DTX1, CPA2, COX20P2, SEPTIN1,
TRBJ2-4, VAV1, IL10RA, RP11-330H6.5, RCSD1, DOCK10, PLA2G2D, EBI3, TNFAIP8, TRAC, FCAMR, CD3E, ZAP70, NCF1B, IGKV1OR2-108, FCRL3, TRAJ57, CD180, APOBEC3D, TMEM131L, INPP5D, WAS, CD38, ZC3H12D, MOB3A,
TREML2, TIFAB, PPP1R16B, ARHGEF1, C16orf54, HCG22, ELMO1, LSP1, TRAJ60, IL12RB1, CSF2RB, TRAJ1, RP11-242C24.3, SELL, RHOH, SP110, TMC6, CNR2, PVRIG, CTB-113I20.1, PSD4, SIGLEC10, NLRC5, RP11-702M1.2, LCP1,
ATP2A3, TRAJ18, CD74, ACAP1, HLA-DQA1, MAN1C1, ANKRD44, TRAJ47, CCL21, FNBP1, RP11-346I3.2, DENND3, YWHAQP5, FLT3LG, HLA-E, ARHGAP4, RUNX3, CXCR5, CLLU1-AS1, MTND5P15, TRIM69, MBD5, TCEANC2, RP11-81H14.4, TFDP2,
FMNL3, ZNF831, MAP4K2, CCR4, RP11-512N21.1, SEPTIN6, ZNF154, IRAG2, MYH7B, CD84, AICDA, MEI1, CD300A, TESPA1, FGD5P1, SPIB, AC018634.9, CHST12, SP140L, FGD2, GPR25, IGHJ1P, LAPTM5, DNM1P46, SP100,
HLA-F, DENND1C, CCR6, SCIMP, RAC2, GPR15, LLNLF-191E4.2, MAS1, NCF1C, SYK, PSMB9, AC233755.2, CYFIP2, AP4S1, RASSF2, CYTIP, SVOP, SIT1, IGHD3-3, TRAJ2, RP11-809N15.3, CCDC32, CD80, RP4-581O6.1, HLA-H,
PPP5D1P, ZNF589, EFCAB11, RP3-499B10.3, SLC24A4, HLA-DPA1, ATCAY, PLCB2, AC008155.1, BTLA, RP11-111M22.2, IGKJ5, SCLY, PSPN, HLA-B, CARD8, WIPF1, TRAJ7, SDR42E1P5, RP11-289K10.1, LAIR1, IRF5, RND2, GANC, CRLF3,
UBOX5, TRAJ61, TSPAN11, ZNF333, NXF3, COL19A1, SMPD4P2, ABHD1, ING1, SNX22, BEST1, IL22, RNF125, AC010886.2, CRX, FCRL5, MYO1F, SFI1, PIM2, NCF4, RILPL2, TRAJ4, SEMA4D, DNAAF1, DPY19L1P1
